Set: GOBP_THYROID_HORMONE_TRANSPORT
Species: Mus musculus
Database: MSigDB 2026.2.Mm, GO biological process
Description: thyroid hormone transport
Exact source: GO:0070327

Members (14):
Slc7a5, Crym, Slc16a10, Abcc2, Serpina7, Slc17a4, Slco6c1, Slco1c1, Tubb1, Slc16a2, Slco1a5, Slc7a8, Slco4a1, Slc3a2
